DisGeNET Gene-Disease Associations
Organism: Homo sapiens
Source: Harmonizome
Gene-disease associations sourced from curated repositories, GWAS catalogues, animal models and the scientific literature

CS, CXCL2, FGFR1, HSPD1, INSRR (Spotted Fever Group Rickettsiosis)
KCNE2, KRT7, TFF2 (Gastritis Cystica Profunda)
MIB1, MKI67, PDXP (Endocervical Polyp)
ADA, CRP, HLA-A, HLA-C, IL10, PHLDA2 (Psoriasis Of Nail)
PRNP (Acquired Prion Disease)
FCN2 (Chronic Adenoiditis)
GJC2, LAMB3 (Maternal Uniparental Disomy Of Chromosome 1)
CDKN2A (Cutaneous Malignant Melanoma 2)
LYVE1 (Carcinoma Of Vocal Cord)
COL17A1, ITGA6, ITGB4, LAMC2, PLEC, TTC7A (Congenital Pyloric Atresia; Congenital atresia of the pylorus. (Human Phenotype Ontology, HP_0004399))
RAF1 (Disorders Of Both Mitral And Tricuspid Valves)
CD274, GLI1, TNF (Cutaneous Sarcoidosis)
BCHE, IL10, STAT1, TLR2, TLR4, TLR6 (Infestation By Demodex)
SMUG1 (Chronic Sclerosing Sialadenitis)
ELN (Idiopathic Atrophoderma Of Pasini And Pierini)
AFP, PTHLH, SMUG1 (Superior Vena Cava Syndrome)
BHLHA9 (Femur Bifid With Monodactylous Ectrodactyly)
CD46, CFH, CFHR3, DGKE, F3 (Familial Atypical Hemolytic Uremic Syndrome)
LGALS2, SIRT1 (Angiostrongylus Infections)
CACNB4, CHRNA7, GAL, JRK, SCN1A (Generalized Convulsive Epilepsy)
DEAF1, FLII, IQSEC2, RAI1 (Abnormal Tracheobronchial Morphology)
MYD88 (Monoclonal Paraproteinemia)
AGRP, GHSR, POMC (Combat Disorders)
GDF5 (Triangular Epiphysis Of The Middle Phalanx)
ALOX5, CCL17, CCL22, TGFB1 (Radiation Pneumonitis)
AP2M1, CFH, CFP, OTC (Properdin Deficiency Disease)
JAK2 (Leukoerythroblastic Anemia)
IFNG, IFNGR1 (Ifn-Gamma Receptor 1 Deficiency)
BRAF (Refractory Erdheim-Chester Disease)
CRYGD, SDHC, SMUG1 (Sympathetic Paraganglioma)
